CYLD (Homo sapiens): relations recorded in MSigDB transcription factor motif sets

CYLD has its expression controlled by AR; ATF1; ATF2; ATF3; ATP12A; CREB1; EGR1; EGR2; EGR3; HOXA4; HOXA9; HSF1; HSF2; IL10; JUN; LHX3; MEIS1; MYOD1; MYOG; NF1; NFIL3; NR3C1; PAX4; PGR; REL.
CYLD has its expression controlled by RELA; RREB1; SP1; SPZ1; TCF3; TGIF1; VSX1; ZEB1.